Set: Vaccinia virus serine protease inhibitor-like protein (gene: K2L)
Species: Homo sapiens
Database: Enrichr library Virus-Host PPI P-HIPSTer 2020
Set type: human proteins that interact, or are predicted to interact, with a virus or viral protein
Resource: http://phipster.org/

Genes (37):
APP, ARRB2, B2M, BAG3, ELAVL1, EP300, EZR, F10, FN1, GRB2, KLK10, KLK7, MSN, NPM1, PLAU, PRSS3P2, PRSS8, SERPINA12, SERPINA9, SERPINB4, SERPINB8, SERPINB9, SERPINC1, SERPIND1, SERPINE2,
SERPINI1, SFN, SRC, STAT1, STAT3, VCAM1, YWHAB, YWHAE, YWHAG, YWHAH, YWHAQ, YWHAZ
